Organism: Drosophila melanogaster
Source: Gene Ontology annotations
Aspect: molecular function
Evidence codes: IBA biological aspect of ancestor; IEA electronic annotation

Genes annotated directly (4):
- Flo1 (Flotillin 1): enables, IBA
- CG11970 (uncharacterized protein): enables, IBA
- Flo2 (Flotillin 2): enables, IBA
- CG3589 (uncharacterized protein): enables, IEA

Further genes annotated to more specific terms (6):
- ago (archipelago)
- Diap1 (Death-associated inhibitor of apoptosis 1)
- Diap2 (Death-associated inhibitor of apoptosis 2)
- Fadd (Fas-associated death domain)
- eIF3m (eukaryotic translation initiation factor 3 subunit m)
- Myc (Myc)

GO term: protease binding
Binding to a protease or a peptidase.
Identifier: GO:0002020
Parent terms: is a enzyme binding
Child terms with annotated genes: caspase binding (4); ubiquitin-specific protease binding (2)
